# Gtpbp3

Organism: Mus musculus
Source: miEAA, NPInter mature

microRNAs (4):
mmu-miR-877-3p, mmu-miR-188-3p, mmu-miR-504-5p, mmu-miR-670-3p
